Liver Diseases, Parasitic
Homo sapiens, Enrichr library DisGeNET

Set type: genes associated with a disease
Resource: https://www.disgenet.org

Genes (9):
CYP2A6, GNAS, KMT2C, KRAS, PEG3, RNF43, ROBO2, SMAD4, TP53
